Autosomal dominant intermediate Charcot-Marie-Tooth disease type F
Homo sapiens, Orphanet rare diseases and associated genes

A rare hereditary motor and sensory neuropathy disorder characterized by the typical CMT phenotype (slowly progressive distal muscle atrophy and weakness in upper and lower limbs, distal sensory loss in extremities, reduced or absent deep tendon reflexes and foot deformities) with nerve biopsy demonstrating demyelinating and axonal changes and nerve conduction velocities varying from the demyelinating to axonal range.

Identifier: ORPHA:352670
Parent terms: is a Autosomal dominant intermediate Charcot-Marie-Tooth disease

Associated genes (1):
- GNB4 (G protein subunit beta 4): disease-causing germline mutation(s), PMID:23434117
